Set: RAD53
Organism: Saccharomyces cerevisiae
Source: YeastEnrichr library PPI Hubs BioGRID 2018
Set type: interaction partners of the named gene

Genes (136):
ADK1, AIM3, ALY2, AMD1, ARC1, ASF1, ATG19, BMH2, BNI5, BUD14, BUD3, BUD4, CCR4, CDC10, CDC11, CDC12, CDC13, CDC28, CDC3, CDC45, CDC5, CDC7, CKB1, CLA4, CLB6,
CMR3, CRP1, CST6, DBF4, DDC1, DHH1, DUN1, ECM16, EDE1, ELG1, END3, ENV11, ESC1, FRT2, FYV8, GEA1, GID8, GIN4, GLN3, GLO3, GUS1, HEL1, HEL2, HHF1, HHF2,
HHO1, HHT1, HHT2, HMO1, HTA2, IES4, IFH1, IPP1, ISW1, KAP95, LAS17, MBP1, MCM5, MDH1, MEC1, MNR2, MPT5, MRC1, MUS81, NCL1, NDD1, NET1, NRM1, NUM1, NUP1,
NUP2, NUP60, NVJ2, OSH2, PAA1, PBS2, PIN4, PPH3, PPZ1, PSY2, PTC2, PUF3, RAD53, RAD55, RAD9, RCK2, RNH70, ROG3, RPD3, SAE2, SAS10, SEC2, SES1, SGS1, SHE3,
SHS1, SLA1, SLD3, SMC3, SML1, SMN1, SNT2, SNU71, SRC1, SRP1, SSD1, STE20, SWI4, SWI6, TBF1, THP1, TOM1, UBC4, UBC5, UBP10, UBP9, UTP22, VHR2, VHS2, VID22,
VPS30, WHI5, YAP7, YDR034C-C, YGR130C, YGR210C, YLR257W, YNL284C-A, YPK1, YPL150W, YTA7
